Organism: Homo sapiens
Source: Gene Ontology annotations
Aspect: molecular function
Evidence codes: IDA direct assay; IEA electronic annotation; ISS sequence or structural similarity

Genes annotated directly (4):
- GRIN3A (glutamate ionotropic receptor NMDA type subunit 3A): enables, ISS; IEA
- GRM7 (glutamate metabotropic receptor 7): enables, IDA PMID:9144652
- SHMT1: enables, IDA PMID:24698160
- THNSL2 (threonine synthase like 2): enables, IEA; ISS PMID:17034760

GO term: serine binding
Binding to 2-amino-3-hydroxypropanoic acid.
Identifier: GO:0070905
Synonyms: Ser binding
Parent terms: is a amino acid binding; is a carboxylic acid binding; is a cation binding
